Organism: Homo sapiens
Source: Harmonizome dataset GeneRIF Biological Term Annotations
Set type: biological term
Association: gene-biological term associations from literature-supported statements describing functions of genes
Measurement: association by literature curation

Genes (22):
AICDA, BCL2, ETV6, IL10, LAMTOR1, LAMTOR2, LAMTOR3, LMO2, MLST8, MTOR, ODR4, RAG1, RAG2, RPTOR, RUNX1, SH3BP4, SLC38A9, STIL, TAL1, TLX1, TRA, TRB

Gene list: rag
